GO term: DNA replication preinitiation complex
Species: Gallus gallus
Database: Gene Ontology annotations
Description: A protein-DNA complex assembled at eukaryotic DNA replication origins immediately prior to the initiation of DNA replication. The preinitiation complex is formed by the assembly of additional proteins onto an existing prereplicative complex. In budding yeast, the additional proteins might include Cdc45p, Sld2p, Sld3p, Dpb11p, DNA polymerases, and others; in fission yeast the GINS complex is present.
Identifier: GO:0031261
Synonyms: pre-IC
Parent terms: is a protein-DNA complex; is a nuclear protein-containing complex; part of nucleoplasm
Child terms with annotated genes: GINS complex (3); CMG complex (5)
Aspect: cellular component
Evidence codes: IBA biological aspect of ancestor

Genes annotated directly (1):
- ORC3 (origin recognition complex subunit 3): part of, IBA

Further genes annotated to more specific terms (6):
- MCM2 (minichromosome maintenance complex component 2)
- MCM3 (minichromosome maintenance complex component 3)
- GINS3 (GINS complex subunit 3)
- GINS1 (GINS complex subunit 1)
- MCM6 (minichromosome maintenance complex component 6)
- SLC5A8 (solute carrier family 5 member 8)
